Gene set: cleft lip with cleft palate; cleft lip without cleft palate
Species: Homo sapiens
Database: Harmonizome dataset GAD Gene-Disease Associations
Description: disease cluster belonging to disease group developmental (Genetic Association Database)
Set type: disease
Association: gene-disease associations curated from genetic association studies
Measurement: genetic association by data aggregation from genome-wide association and other genetic association studies

Genes (29):
MTHFR SKI SATB2 SPRY2 MSX2 IRF6 TGFA TGFB3 DLX3 TGFB2 NECTIN1 GSTM1 TBX10 GABRB3 PAX9 GAD1 GLI2 FOXE1 DMPK CLPTM1 EPHX1 CBS MSX1 TBX22 JAG2
BCL3 LIF RARA LHX8
